Relations of Homo sapiens MYBL2 in curated interaction databases, through Pathway Commons

MYBL2 interacts with ARID4B (BioGRID) [PMID 24981860]; ASF1A (BioGRID) [PMID 34079125]; ATF2 (BIND) [PMID 15546613]; BCL11A (BioGRID) [PMID 24981860]; BCL11B (BioGRID) [PMID 24981860]; BPTF (BioGRID) [PMID 24981860]; BRMS1L (BioGRID) [PMID 24981860]; C17orf49 (BioGRID) [PMID 24981860]; CAPZB (BioGRID) [PMID 35271311]; CBX3 (BioGRID) [PMID 34079125]; CCNA1 (BioGRID/HPRD) [PMID 10593981, 11264176]; CCNA2 (HPRD) [PMID 10871850]; CCND1 (HPRD) [PMID 10645009]; CCNE1 (BioGRID/HPRD) [PMID 9012818, 10593981]; CCNF (BioGRID) [PMID 25557911]; CDC20 (BioGRID) [PMID 34358419]; CDC34 (HPRD) [PMID 10871850]; CDK2 (BioGRID/HPRD) [PMID 9840932, 10095772, 10593981, 11264176]; CDK2AP1 (BioGRID) [PMID 24981860]; CDK9 (BioGRID/HPRD) [PMID 10656684]; CDKN1C (BioGRID) [PMID 12947099]; CHAF1A (BioGRID) [PMID 24981860]; CHAF1B (BioGRID) [PMID 24981860]; CHD3 (BioGRID) [PMID 24981860]; CHD4 (BioGRID) [PMID 24981860].
MYBL2 interacts with CHD5 (BioGRID) [PMID 24981860]; CLTA (BioGRID) [PMID 18548008]; CLTC (BioGRID) [PMID 18548008]; CNOT9 (BioGRID) [PMID 29395067]; COIL (BioGRID) [PMID 34079125]; CPSF1 (BioGRID) [PMID 29395067]; CREBBP (BIND/BioGRID/HPRD) [PMID 11423988, 15616580, 16055500]; CTDSPL2 (IntAct/BioGRID) [PMID 26496610]; CXCR4 (IntAct/BioGRID) [PMID 21988832]; DDOST (BioGRID) [PMID 35271311]; DHRS2 (IntAct/BioGRID) [PMID 30021884]; DPY30 (BioGRID) [PMID 24981860]; E2F1 (BIND/BioGRID) [PMID 10766737, 11799067, 12748276]; E2F2 (BIND) [PMID 10766737]; E2F3 (BIND/IntAct/BioGRID) [PMID 10766737, 12748276, 17159899]; E2F4 (BIND/IntAct) [PMID 10766737, 11799067, 15525513, 15782160, 17159899]; EED (BioGRID) [PMID 24981860]; EGLN3 (BioGRID) [PMID 26972000]; EIF4A3 (BioGRID) [PMID 29395067]; ELF2 (IntAct/BioGRID) [PMID 35140242]; ELF4 (IntAct/BioGRID) [PMID 35140242]; ELP3 (BIND) [PMID 15616580]; EP300 (BioGRID/HPRD) [PMID 11733503]; EPAS1 (BioGRID) [PMID 28394947]; ERBB2 (BIND) [PMID 15380516].
MYBL2 interacts with EWSR1 (BioGRID) [PMID 24999758]; EZH1 (BioGRID) [PMID 24981860]; EZH2 (BioGRID) [PMID 24981860]; FBXO38 (BioGRID) [PMID 30804394]; FEV (IntAct/BioGRID) [PMID 35140242]; FLNA (BioGRID) [PMID 18548008]; FOXM1 (IntAct/BioGRID) [PMID 25609649, 36071275]; GATAD1 (BioGRID) [PMID 24981860]; GATAD2A (BioGRID) [PMID 24981860]; GATAD2B (BioGRID) [PMID 24981860]; H1-4 (IntAct/BioGRID) [PMID 30021884]; H1-5 (IntAct/BioGRID) [PMID 30021884]; H2BC10 (BioGRID) [PMID 34079125]; H2BC4 (BioGRID) [PMID 34079125]; H2BC6 (BioGRID) [PMID 34079125]; H2BC7 (BioGRID) [PMID 34079125]; H2BC8 (BioGRID) [PMID 34079125]; H3-3A (BIND/BioGRID) [PMID 15616580, 36089195]; H3-3B (BIND/BioGRID) [PMID 15616580, 36089195]; H4C1 (BioGRID) [PMID 30804502]; H4C11 (BioGRID) [PMID 30804502]; H4C12 (BioGRID) [PMID 30804502]; H4C13 (BioGRID) [PMID 30804502]; H4C14 (BioGRID) [PMID 30804502]; H4C15 (BioGRID) [PMID 30804502].
MYBL2 interacts with H4C16 (BioGRID) [PMID 30804502]; H4C2 (BioGRID) [PMID 30804502]; H4C3 (BioGRID) [PMID 30804502]; H4C4 (BioGRID) [PMID 30804502]; H4C5 (BioGRID) [PMID 30804502]; H4C6 (BioGRID) [PMID 30804502]; H4C8 (BioGRID) [PMID 30804502]; H4C9 (BioGRID) [PMID 30804502]; HAT1 (BioGRID) [PMID 24981860]; HDAC2 (IntAct/BioGRID) [PMID 17159899, 24981860]; HIPK2 (BioGRID) [PMID 16055500]; HJURP (BioGRID) [PMID 24981860]; HMGXB4 (BioGRID) [PMID 24981860]; HNF4A (IntAct/BioGRID) [PMID 35140242]; IFI35 (BIND) [PMID 15380516]; IRF8 (IntAct/BioGRID) [PMID 35140242]; JUN (BIND) [PMID 15546613]; KLF15 (IntAct/BioGRID) [PMID 35140242]; KLF16 (IntAct/BioGRID) [PMID 35140242]; KLF8 (IntAct/BioGRID) [PMID 35140242]; LHX3 (IntAct/BioGRID) [PMID 35140242]; LIN37 (IntAct/BioGRID) [PMID 17531812, 17671431, 24981860, 25917549, 26186194, 28514442 and 2 more]; LIN52 (IntAct/BioGRID) [PMID 17531812, 17671431, 24981860, 25917549, 33961781]; LIN54 (IntAct/BioGRID) [PMID 17531812, 17671431, 19725879, 25368258]; LIN9 (IntAct/BioGRID/HPRD) [PMID 17159899, 17531812, 17671431, 18548008, 24981860, 25368258 and 3 more].
MYBL2 interacts with LZTR1 (IntAct/BioGRID) [PMID 20211142]; MAP1LC3B (IntAct/BioGRID) [PMID 21900206]; MAPK6 (IntAct/BioGRID) [PMID 21900206]; MBD2 (BioGRID) [PMID 24981860]; MBD3 (BioGRID) [PMID 24981860]; MRPL22 (BioGRID) [PMID 24981860]; MTA1 (BioGRID) [PMID 24981860]; MTA2 (BioGRID) [PMID 24981860]; MTA3 (BioGRID) [PMID 24981860]; MTF2 (BioGRID) [PMID 24981860]; MYC (IntAct/BioGRID) [PMID 30415952, 35140242]; NCOR1 (HPRD) [PMID 11997503]; NCOR2 (HPRD) [PMID 11997503]; NFIX (IntAct/BioGRID) [PMID 35140242]; NLK (BioGRID) [PMID 16055500]; NR3C1 (BioGRID) [PMID 31182584]; NUF2 (IntAct/BioGRID) [PMID 26496610]; NUP43 (BioGRID) [PMID 37689310]; OST4 (BioGRID) [PMID 35271311]; PARP1 (BioGRID/HPRD) [PMID 10744766]; PAX6 (IntAct/BioGRID) [PMID 35140242]; PHF1 (BioGRID) [PMID 24981860]; PHF12 (BioGRID) [PMID 24981860]; PLA2G4A (BioGRID) [PMID 14769798]; PNMA2 (BioGRID) [PMID 33961781].
MYBL2 interacts with POLR2A (BIND) [PMID 15899964]; PPP2R3C (IntAct/BioGRID) [PMID 26496610]; PWWP2A (BioGRID) [PMID 24981860]; RBBP4 (IntAct/BioGRID) [PMID 17671431, 24981860, 25917549, 27705803, 33961781, 35271311 and 1 more]; RBL1 (BioGRID/HPRD) [PMID 12439743, 12947099, 17671431]; RBL2 (BIND) [PMID 10766737, 15525513]; RPN1 (BioGRID) [PMID 35271311]; RPN2 (BioGRID) [PMID 35271311]; RPS27A (HPRD) [PMID 10871850]; SAP130 (BioGRID) [PMID 24981860]; SAP30 (BioGRID) [PMID 24981860]; SHPRH (BioGRID) [PMID 24981860]; SIN3A (BioGRID) [PMID 24981860]; SIN3B (BioGRID) [PMID 24981860]; SKP2 (BioGRID/HPRD) [PMID 10871850]; SLX4 (BioGRID) [PMID 37071664]; SLX9 (BioGRID) [PMID 34780483]; SMARCA1 (BioGRID) [PMID 24981860]; SMARCA4 (BIND) [PMID 15616580]; SMARCA5 (BioGRID) [PMID 24981860]; SMC5 (IntAct) [PMID 36373674]; SND1 (HPRD) [PMID 11259168]; SNRNP40 (BioGRID) [PMID 37689310]; SOX2 (IntAct/BioGRID) [PMID 35140242]; SP7 (IntAct/BioGRID) [PMID 35140242].
MYBL2 interacts with SPTA1 (BioGRID) [PMID 18548008]; SPTBN1 (BioGRID) [PMID 18548008]; STT3B (BioGRID) [PMID 35271311]; SUDS3 (BioGRID) [PMID 24981860]; SUZ12 (BioGRID) [PMID 24981860]; SYMPK (BioGRID) [PMID 29395067]; TAF1 (BIND) [PMID 15899964]; TEAD2 (IntAct/BioGRID) [PMID 25609649]; TERF2IP (BioGRID) [PMID 34079125]; TIPARP (BioGRID) [PMID 35439318]; TLE3 (BioGRID) [PMID 37689310]; TLK2 (IntAct) [PMID 33323470]; TOP3B (BioGRID) [PMID 35748872]; TRIM15 (IntAct/BioGRID) [PMID 20211142]; TTF2 (BIND/IntAct/BioGRID/HPRD) [PMID 12927788]; UBA52 (HPRD) [PMID 10871850]; UBB (HPRD) [PMID 10871850]; UBC (HPRD) [PMID 10871850]; UBE2D4 (IntAct/BioGRID) [PMID 21988832]; VPS33A (BioGRID) [PMID 29778605]; ZBTB9 (IntAct/BioGRID) [PMID 20211142]; ZMYM2 (BioGRID) [PMID 32891193]; ZNF219 (BioGRID) [PMID 24981860]; ZNF296 (BioGRID) [PMID 24981860]; ZNF512B (BioGRID) [PMID 24981860].
MYBL2 interacts with ZNF622 (BioGRID/HPRD) [PMID 12645566]; ZSCAN26 (IntAct/BioGRID) [PMID 26496610].
MYBL2 is in a complex with FOXM1 (IntAct) [PMID 14681455, 22391450, 30224471, 32559189, 35082292]; LIN37 (IntAct/CORUM) [PMID 14681455, 17671431, 22391450, 30224471, 32559189, 35082292]; LIN52 (IntAct/CORUM) [PMID 14681455, 17671431, 22391450, 30224471, 32559189, 35082292]; LIN54 (IntAct/CORUM) [PMID 14681455, 17671431, 22391450, 30224471, 32559189, 35082292]; LIN9 (IntAct/CORUM) [PMID 14681455, 17098733, 17671431, 22391450, 30224471, 32559189 and 1 more]; RBBP4 (IntAct/CORUM) [PMID 14681455, 17671431, 22391450, 30224471, 32559189, 35082292]; RBL1 (CORUM) [PMID 17671431].